# Secondary malignant neoplasm of colon and/or rectum

Organism: Homo sapiens
Source: DisGeNET, all sources
Class: Neoplastic Process

Score 0.1 to 0.3 (43):
- AREG (amphiregulin)
- BRAF (B-Raf proto-oncogene, serine/threonine kinase)
- CEACAM5 (CEA cell adhesion molecule 5)
- CEACAM3 (CEA cell adhesion molecule 3)
- CEACAM7 (CEA cell adhesion molecule 7)
- EGF (epidermal growth factor)
- EGFR (epidermal growth factor receptor)
- EPHB1 (EPH receptor B1)
- ERBB2 (erb-b2 receptor tyrosine kinase 2)
- EREG (epiregulin)
- FCGR2A (Fc gamma receptor IIa)
- FCGR3A (Fc gamma receptor IIIa)
- FHIT (fragile histidine triad diadenosine triphosphatase)
- KRAS (KRas proto-oncogene, GTPase)
- MGMT (O-6-methylguanine-DNA methyltransferase)
- NRAS (NRAS proto-oncogene, GTPase)
- PIK3CA (phosphatidylinositol-4,5-bisphosphate 3-kinase catalytic subunit alpha)
- POLR2A (RNA polymerase II subunit A)
- PSG2 (pregnancy specific beta-1-glycoprotein 2)
- PTEN (phosphatase and tensin homolog)
- RIT2 (Ras like without CAAX 2)
- SGCD (sarcoglycan delta)
- THAS (thoracoabdominal syndrome)
- TP53 (tumor protein p53)
- TYMS (thymidylate synthetase)
- VEGFA (vascular endothelial growth factor A)
- YY1 (YY1 transcription factor)
- MGAT4A (alpha-1,3-mannosyl-glycoprotein 4-beta-N-acetylglucosaminyltransferase A)
- IKZF3 (IKAROS family zinc finger 3)
- ASTN2 (astrotactin 2)
- BBS9 (Bardet-Biedl syndrome 9)
- UGT1A1 (UDP glucuronosyltransferase family 1 member A1)
- CHPT1 (choline phosphotransferase 1)
- DHDDS (dehydrodolichyl diphosphate synthase subunit)
- ATOH8 (atonal bHLH transcription factor 8)
- PIK3AP1 (phosphoinositide-3-kinase adaptor protein 1)
- MACROD2 (mono-ADP ribosylhydrolase 2)
- HAPLN3 (hyaluronan and proteoglycan link protein 3)
- RBFOX3 (RNA binding fox-1 homolog 3)
- SCFD2 (sec1 family domain containing 2)
- ADGRE4P (adhesion G protein-coupled receptor E4, pseudogene)
- BRINP3 (BMP/retinoic acid inducible neural specific 3)
- LINC03156 (long independently transcribed non-coding RNA 3156)

Score below 0.1, mostly text-mined (354):
ERCC1, TPI1, GUCY2C, MAP2K7, RAF1, ZHX2, MIR31, DPYD, KDR, MET, SMUG1, CD274, MTHFR, UGT1A, AKT1, ERBB3, IGF1, IGF1R, MRC1, TIMP1, TOP1, ABCG2, MAPK8IP2, UGT1A7, ACTG1,
BRCA1, CD44, CDX2, CCR5, CRP, TYMP, ERCC2, FLT1, HGF, IFNA1, IFNA13, IL6, CXCL8, PIK3CB, PIK3CD, PIK3CG, STAT3, TGFA, CES2, PROM1, SCO2, SLCO1B1, UGT1A10, UGT1A8, UGT1A6,
UGT1A4, SERPINA3, ACTG2, ACVRL1, ALB, ALK, ANXA11, APRT, B2M, CCND1, CDH1, ABCC2, CTNNB1, EPHA2, EPHB2, EZH2, GEM, GSTM1, GSTP1, KIR2DS4, KIR3DL1, LMNA, SMAD4, MFAP1, MLH1,
MMP7, MSH3, NCAM1, NTRK1, PDCD1, ABCB1, MAPK1, PTGS2, RET, RRM1, CCL2, CCL5, THBS1, TOP2A, TWIST1, XRCC1, FHL5, PCYT1B, RASSF1, ACOT7, DICER1, EGFL7, TLR9, KRT20, UGT1A9,
RNF43, COL18A1, ACTBL2, LIAT1, LINC01194, MIR126, MIR155, POTEKP, POTEM, ACP1, AGXT, AKT2, ANGPT1, ANGPT2, ANXA4, ANXA5, ANXA6, APOA1, ATM, AZGP1, BAX, BCL2, CEACAM1, BID, BTC,
VPS51, CA9, DDR1, CAD, CD247, CDK9, CETN2, CHGB, CLCA1, CLDN7, CSF2, CTLA4, CYP2A6, CYP3A4, CYP3A5, HBEGF, DUSP1, DUSP4, EGR1, EIF4E, ELAVL2, ENG, ENO1, EPHA4, ERBB4,
FCGR3B, FDXR, FOXM1, FOXO3, FUT6, GAPDH, GART, CXCL1, GSTM2, GSTT1, NRG1, HIC1, HIF1A, HOXA10, HOXB7, HOXB9, HSP90AA1, IFNA2, IGFBP2, CXCR2, IL13RA2, IL17A, INSR, IRF5, IRF7,
IRS1, KARS1, KIR2DS1, KIR3DL2, KISS1, KRT19, LDHA, LDHB, LEP, LEPR, LIG4, EPCAM, MAX, MDM4, MEIS2, MMP1, MMP9, ABCC1, MSH2, MSI1, MT1E, MUC1, MYH11, NEDD9, NELL1,
NF2, NOS2, NOS3, NOTCH1, NPR3, NT5E, TNFRSF11B, SERPINE1, PDGFA, PGF, PIN1, PKM, PMS2, POU2F2, PPBP, PTPA, PRKD1, MAP2K1, PTBP1, PTPN6, PTPRC, RBM3, ROS1, RPL17, RPL28,
CCL4, CXCL12, SEMG1, SET, SHMT1, SLC2A1, SLC2A3, SLC12A2, SLC19A1, SLC22A2, SMARCA4, SNCA, SPINT1, ST14, AURKA, ADAM17, MAP3K7, HNF1A, ZEB1, TCN1, TEK, TERT, THBD, THBS2, THY1,
TK1, TLR1, TLR4, TSPAN8, TM7SF2, TNF, TP53BP1, NR2C2, HSP90B1, CCT3, TTR, SLC35A2, UGT2B7, UMPS, VIL1, WRN, CXCR4, SEMA3B, DEK, CCDC6, NR0B2, PIK3R3, MKNK1, IRS2, TNFSF13,
TNFRSF10C, TNFRSF10B, NRP1, HDAC3, SOCS3, CLDN1, MYOM2, AURKB, GDF15, CCL4L2, ABCG1, SPATA2, ARL4C, RASA4, TNK2, GPA33, NDRG1, YAP1, SLC19A2, TNFSF13B, OGA, TOMM34, KLK11, PHLDA1, SIRT2,
TBC1D9, SATB2, CD2AP, PPP1R15A, IL17RA, ARIH1, PART1, KIFBP, TES, HPGDS, FOXP3, NT5C3A, TLR7, TPCN1, UGT1A5, UGT1A3, TRIT1, FBXW7, PBK, CMAS, UGGT1, TCIM, CD248, KIDINS220, SEMA6A,
UBL5, ATG10, FLYWCH1, EIF1AD, KISS1R, UBASH3B, EPGN, TAB3, TFAP2E, CCL4L1, GTF2H5, MIRLET7B, MIR100, MIR143, MIR145, MIR199B, MIR21, MIR222, MIR26B, MIR345, MIR424, MIR625, MIR650, CCR2, HPP1,
MIR664A, RPL17-C18orf32, PANDAR, MIR6826

UMLS: C4721579
